CRABP2 (Homo sapiens): relations recorded in curated interaction databases

CRABP2 interacts with ACTN2 (IntAct/BioGRID) [PMID 25910212]; AGR2 (BioGRID) [PMID 30575818]; ARL3 (BioGRID) [PMID 35831314]; CCND3 (IntAct/BioGRID/HPRD) [PMID 12482873, 32296183]; CDK15 (IntAct/BioGRID) [PMID 28514442, 33961781]; CDK2 (BioGRID) [PMID 21319273]; CHMP3 (BioGRID) [PMID 33961781]; COA5 (BioGRID) [PMID 33961781]; DDX19B (IntAct/BioGRID) [PMID 26186194, 28514442]; EZH2 (BioGRID) [PMID 27634302]; FAM24B (BioGRID) [PMID 33961781]; FCF1 (IntAct/BioGRID) [PMID 28514442]; FLAD1 (IntAct/BioGRID) [PMID 32296183]; GABPA (BioGRID) [PMID 33961781]; GDF5 (IntAct/BioGRID) [PMID 28514442, 33961781]; GOT1 (BioGRID) [PMID 33961781]; GSR (BioGRID) [PMID 35831314]; GSX1 (BioGRID) [PMID 33961781]; GUCY1A1 (BioGRID) [PMID 33961781]; HCN1 (BioGRID) [PMID 33961781]; HEBP1 (BioGRID) [PMID 35831314]; ISOC1 (BioGRID) [PMID 35831314]; KASH5 (IntAct/BioGRID) [PMID 25416956, 32296183]; KLHL11 (BioGRID) [PMID 33961781]; LATS1 (BioGRID) [PMID 31419991].
CRABP2 interacts with LRRK2 (IntAct) [PMID 31046837]; MBD4 (BioGRID) [PMID 33961781]; NAA40 (BioGRID) [PMID 33916271]; OR2A4 (BioGRID) [PMID 33961781]; PDE4DIP (IntAct/BioGRID) [PMID 28514442, 33961781]; PLAGL2 (BioGRID) [PMID 33961781]; POU3F3 (BioGRID) [PMID 33961781]; PPP2R2B (BioGRID) [PMID 33961781]; RAB5A (IntAct/BioGRID) [PMID 31980649]; RIPPLY3 (BioGRID) [PMID 33961781]; RPS6KL1 (BioGRID) [PMID 33961781]; SOX2 (BioGRID) [PMID 34732716]; SRRT (BioGRID) [PMID 33961781]; STX17 (BioGRID) [PMID 33961781]; TEFM (BioGRID) [PMID 33961781]; TMSB4X (BioGRID) [PMID 35831314]; TOMM70 (IntAct) [PMID 32728199]; TREX2 (BioGRID) [PMID 33961781]; TRIM67 (BioGRID) [PMID 36215168]; UBE2I (BioGRID) [PMID 21998312]; UBE2M (BioGRID) [PMID 35831314]; UGT1A10 (IntAct/BioGRID) [PMID 26186194, 28514442, 33961781]; VPS50 (IntAct/BioGRID) [PMID 26496610].